Organism: Homo sapiens
Source: Gene Ontology annotations
Aspect: biological process
Evidence codes: IEA electronic annotation

Genes annotated directly (1):
- GJA5 (gap junction protein alpha 5): involved in, IEA

GO term: cell communication by chemical coupling
The process that mediates signaling interactions between one cell and another cell by the transfer of small, water-soluble molecules or metabolites between their adjacent cytoplasms via intercellular protein channels.
Identifier: GO:0010643
Parent terms: is a cell communication
